Organism: Rattus norvegicus
Source: miEAA, GO Annotations indirect mature

microRNAs (1):
- rno-miR-132-3p

microRNA set: cellular response to isoquinoline alkaloid (GO:0071317)
